DLX3 (distal-less homeobox 3)
Homo sapiens, ChEA3 tissue library, breast

Content: genes co-expressed with the factor in samples of this tissue

Co-expressed genes (300):
SPINT1, P2RY6, CANT1, OTOR, GSE1, CKMT1B, MDH2, TFAP2C, KLRG2, ACOT4, RAB5C, LACTB2, FA2H, KRT19, MSX2, SUSD2, CKMT1A, DERL1, AC103563.3, JPH1, C11orf52, ST14, MCCC1, CBX2, QPRT,
P2RY2, RNF114, WWC3, PAK2, SYNGR2, FOXO6, PIGU, ZNF704, RAB15, PCDHA3, DHRS13, TP53INP2, PCYT1A, HOXC10, PPFIA3, ENDOU, BAHD1, ATP2A3, DHTKD1, SPTLC2, PIGS, NDUFB9, IQANK1, SOX13, IQCE,
MKRN4P, PXMP4, ELL3, VAPB, NCBP2, MARVELD3, JUP, STAU1, TRPV6, CCDC6, KCNK2, KAZALD1, TMEM268, TFRC, ACOT1, PCDHA1, WNT7B, TMEM184A, DHRS2, CTB-147C22.3, CRCP, MAL2, HOXC13, SMG7, RAB3D,
ATAD2, REEP5, CDK12, CNNM4, TM7SF2, FAM110A, EPN3, SPATA2, VSIG10L, TCHHL1, TMPRSS13, PRLR, MFN1, RTP1, TMEM139, NFYB, CSTF1, TMEM45B, GGCT, SAPCD2, INHBB, RHOV, DSTN, TINCR, GPR160,
ABCC6P1, HILPDA, MED1, EIF2AK1, PIGX, SLC29A2, TSPAN13, MYD88, AMZ1, JADE3, TKFC, ZNF750, EIF2B5, SLC9A2, RAB1B, ZBTB42, CLIC3, GID8, VPS26B, TMEM132A, GOT1, MEN1, DAG1, ACOT6, RPN2,
CORO1B, PGCKA1, NCAM2, ADNP, RP11-680E19.2, DLG2, PACSIN1, CMTM8, UPK3B, CS, DLX4, PIP4K2C, SMPDL3B, TIGD3, SOX12, WWC1, ALG3, CYFIP2, MAP6D1, YTHDF1, GGT6, C8orf76, FYTTD1, MAGEF1, CLDN3,
RAB5B, RTN3, EIF4G1, CDC50B, RAB25, DVL3, BLTP2, MPP7, MMEL1, ARRDC1, VPS37C, SOWAHA, NFRKB, PARL, TRIM62, SEPHS2, DEGS2, PCDHB8, PPT1, DNAAF5, CHRNA5, AP2M1, OSBP, NXPH4, CPT1A,
GPR107, LOC440461, TUBBP5, CH17-264B6.4, VDR, TBATA, RAB11FIP4, SLC61A1, LURAP1L, HNRNPF, ASCL2, DOLPP1, KCNC3, ERVV-2, SEC24C, C1orf210, PIGO, USP7, SLC39A9, BZW2, PRRT3, CTAG2, SLC22A23, TBL2, ACVR1B,
WDR55, POLDIP2, MRPL49, VIPR1, RUBCN, GFM1, ELF5, RP11-26J3.4, NCOA6, ESRP2, DPAGT1, PCDHA5, TGFB3, FOXRED1, POLR2H, EFNA3, GPR158, NHLRC1, TMBIM6, MRPS16, RAB20, EMP2, TH, JPT2, ANGEL1,
TAF4, CYB561, EDC3, ZMIZ1, MRPS18B, CLDN4, MYORG, ABTB2, RP11-296A16.1, XG, IDH2, CBFA2T3, HMX1, NPEPPS, TP53I11, ARF3, PDCD6, ATP5F1B, EXD2, EPM2AIP1, SCAMP2, CDS1, BCL9L, PCDHB17P, PRPF19,
SEC16A, VGLL1, RMI2, HSPB1, LARP1, PTPN21, TPD52, PURB, WDR53, RPL19, NT5CP2, NDUFB5, TRAF4, TIMELESS, GRAMD2A, OR5AU1, ERAL1, MRM2, EDN1, PLA2G4F, SORL1, ZIC3, LRRC73, CT45A3, PCBP2,
GLB1, MRPS28, TBC1D30, ZHX1, TSTD1, RP11-460N20.4, SEC23B, C6orf47, ARFGEF2, ABHD11, LIN9, DHCR24, STRA13, USP30, TMEM135, NTAQ1, ZNF664, NDRG3, SLC35A4, MBTPS2, LMTK3, GPR27, TOB1, NHERF1, GRIN1
